negative regulation of cytokine biosynthetic process
Homo sapiens, Harmonizome dataset GO Biological Process Annotations

Any process that stops, prevents, or reduces the frequency, rate or extent of the chemical reactions and pathways resulting in the formation of cytokines. (Gene Ontology, GO_0042036)

Link: http://amigo.geneontology.org/amigo/term/GO:0042036
Set type: biological process
Association: gene-biological process associations from curated gene annotations
Measurement: association by literature curation

Genes (27):
- ASB1 (ankyrin repeat and SOCS box containing 1)
- BCL3 (BCL3 transcription coactivator)
- CD276 (CD276 molecule)
- ELANE (elastase, neutrophil expressed)
- FOXJ1 (forkhead box J1)
- FOXP3 (forkhead box P3)
- GHRL (ghrelin and obestatin prepropeptide)
- GHSR (growth hormone secretagogue receptor)
- IL10 (interleukin 10)
- IL6 (interleukin 6)
- INHA (inhibin subunit alpha)
- INHBA (inhibin subunit beta A)
- INHBB (inhibin subunit beta B)
- IRF3 (interferon regulatory factor 3)
- KLF4 (KLF transcription factor 4)
- LAG3 (lymphocyte activating 3)
- LILRB1 (leukocyte immunoglobulin like receptor B1)
- MAP2K5 (mitogen-activated protein kinase kinase 5)
- NFKB1 (nuclear factor kappa B subunit 1)
- NLRP12 (NLR family pyrin domain containing 12)
- PRG4 (proteoglycan 4)
- RNF128 (ring finger protein 128)
- SFTPD (surfactant protein D)
- SIGIRR (single Ig and TIR domain containing)
- TIA1 (TIA1 cytotoxic granule associated RNA binding protein)
- TRIB2 (tribbles pseudokinase 2)
- ZFPM1 (zinc finger protein, FOG family member 1)
